# irf6

Organism: Homo sapiens
Source: Harmonizome dataset GeneRIF Biological Term Annotations
Set type: biological term
Association: gene-biological term associations from literature-supported statements describing functions of genes
Measurement: association by literature curation

interferon regulatory factor 6. This gene encodes a member of the interferon regulatory transcription factor (IRF) family. Family members share a highly-conserved N-terminal helix-turn-helix DNA-binding domain and a less conserved C-terminal protein-binding domain. The encoded protein may be a transcriptional activator. Mutations in this gene can cause van der Woude syndrome and popliteal pterygium syndrome. Mutations in this gene are also associated with non-syndromic orofacial cleft type 6. Alternate splicing results in multiple transcript variants.[provided by RefSeq, May 2011] (NCBI Entrez Gene Database, 3664)

Genes (20):
ABCA4, CCL5, COL11A2, COL2A1, CXCL8, FGFR1, GRHL3, IRF6, MAF, MSX1, MTHFR, NOTCH1, PAX9, RIPK4, SERPINB5, TFAP2A, TGFA, TLR2, TP63, WNT10A
